# alpha-beta t cell activation involved in immune response

Organism: Homo sapiens
Source: Harmonizome dataset GO Biological Process Annotations
Set type: biological process
Association: gene-biological process associations from curated gene annotations
Measurement: association by literature curation

The change in morphology and behavior of an alpha-beta T cell resulting from exposure to a mitogen, cytokine, chemokine, cellular ligand, or an antigen for which it is specific, leading to the initiation or perpetuation of an immune response. (Gene Ontology, GO_0002287)

Genes (18):
PTGER4, RC3H2, ATP7A, FOXP1, RELB, RC3H1, RORA, IL12B, SEMA4A, IL4, BCL3, IL18R1, LEF1, IFNG, GATA3, EOMES, RORC, BATF

Link: http://amigo.geneontology.org/amigo/term/GO:0002287
